Gene set: Congenital unilateral pulmonary hypoplasia
Species: Homo sapiens
Database: Enrichr library Rare Diseases AutoRIF Gene Lists
Set type: genes associated with a disease
Resource: https://amp.pharm.mssm.edu/geneshot/

Genes (33):
LPA PITX2 PKHD1 KCNJ2 LTA RAN ACE CAST CFTR BAD PAH BMPR2 BCR PVR SCD ANG HIRA PIP HP FGF10 MAL COIL REN ABR TEF
RIT1 SHROOM3 SACS ROCK2 SRI ROR2 AGA VIP
